Disease: Coronary Artery Disease
Species: Homo sapiens
Database: DisGeNET, all sources
UMLS: C1956346
Class: Disease or Syndrome

Score 0.3 or more (65):
TERT, ABO, CDKN2B, LDLR, LPA, NOS3, TCF21, ANGPTL4, APOA5, PHACTR1, PCSK9, PECAM1, PLPP3, JCAD, SH2B3, ZC3HC1, GUCY1A1, LIPA, MRAS, ABCG8, MIA3, ATP2B1, LMOD1, WDR12, HHIPL1,
APOA1, APOC3, CRP, ACE, ESR1, HMOX1, LTA, MMP3, PON1, PTGS2, SORT1, CCL2, CXCL12, TLR4, VEGFA, KL, GDF15, PROCR, ADAMTS7, MIR146A, IRS1, GNB3, ADTRP, CD40LG, TRIB1,
ESR2, NPPB, APCS, EPO, IRAK1, PAPPA, DDAH2, TRAF6, ABCG5, PDGFD, MIR146B, NAT2, ANKS1A, MRPS6, HECTD4

Score 0.1 to 0.3 (335):
ABCA1, AGT, APOE, EDN1, IL6R, LPL, MTHFR, PLG, TGFB1, CDKN2B-AS1, SCARB1, FN1, HNF1A, TCF7L2, SLC22A3, FLT1, LPAL2, COL4A1, COL4A2, CELSR2, SMARCA4, ZPR1, HDAC9, LRP1, SMAD3,
CFDP1, MRTFA, GALNT2, GCK, KCNJ13, NPC1, DAB2IP, BMAL1, CDH13, CFTR, GIP, IGF2R, ITGA1, LOX, FURIN, PRKCE, TEK, KCNK5, TOMM40, AFG3L2, AKAP13, ZFPM2, MTHFD1L, GIGYF2, ARHGEF26,
ARL15, CNNM2, MAP3K7CL, AS3MT, PRDM16, SVEP1, STN1, CCDC92, THSD7A, ADRB2, AGER, AGTR1, ALB, ALDH2, ALOX5, ALOX5AP, ANXA11, APOB, RHOA, ATP1B1, BDNF, CFB, BMP1, BMPR1B, C1S,
C2, C5, CAD, SERPINH1, CD14, CD36, CDKN2A, CETP, CHRNB4, CSK, CST3, CX3CR1, CYBA, CYP1A1, CYP2C19, CYP21A2, DAB1, DECR1, EML1, F2, F5, FBN1, FES, FGB, FKBP5,
KAT2A, GGCX, GGT7, GJA4, GSTM1, GSTT1, CFH, HFE, HGFAC, HIVEP2, HMGCR, FOXA3, HP, ICAM1, IFNG, IL1A, IL1B, IL1RN, IL6, CXCL8, IL10, IL17A, IL18, ITGB3, LEP,
LIPC, MAT2A, MEF2A, MMP1, MMP2, MMP9, MPI, MPO, MYH11, MYO9B, HNRNPM, NEDD9, NFKB1, OLR1, TNFRSF11B, SERPINE1, PAX5, SERPINA5, PCYT1A, PHB1, PLA2G1B, PLA2G2A, PLCL1, PLCG1, PLCG2,
PON2, PPARA, PPARG, HTRA1, PTK7, MOK, ARID4A, REN, REST, RRBP1, SARS1, ATXN2, CCL5, SELE, SELP, ST3GAL4, SLC22A4, THBD, TNF, TNS1, TP53, UMPS, VDR, VWF, KCNAB1,
PLA2G7, ELL, MAD1L1, PLA2G6, UNC5C, SEMA5A, SCAF11, ADIPOQ, LIPG, STOML1, FHL5, GOSR2, DHX38, ZEB2, HS3ST1, STAG1, N4BP2L2, COG5, VAT1, PDLIM5, IGF2BP1, TSPAN9, MORF4L1, KDELR2, TDRKH,
TENT4A, ZNF652, R3HDM2, RPH3A, PALLD, PDS5B, ZHX3, NCOA6, SETD1B, SWAP70, RRP1B, ARHGAP26, NUP210, MCF2L, SMG6, ARHGEF12, SIRT1, CORO1C, KANK2, HPGDS, ANGPTL3, POM121L9P, NME7, TMEM106B, BCAS3,
QRICH1, BLTP3A, MSL2, MAP1S, CHDH, SOX6, TENT5A, FGD6, VPS11, ARHGAP15, APOM, NDUFA12, BCAP29, SUSD2, KIAA1217, RETN, TBX20, PLEKHG1, SHROOM3, FBRSL1, MARK4, THADA, ZNF335, PARP12, ILRUN,
FNDC3B, P2RY12, NBEAL1, DHX58, CENPO, ZC2HC1C, CARF, DOK3, NAA25, TRPM3, RSPH6A, TMEM163, TSPAN14, DRC3, CHST9, CCM2, NOA1, TUBB6, CORO6, FBF1, TRIM5, SELENOI, ABCC10, KCNH7, CCDC97,
EXOC3L2, ATPAF2, NEK9, PRDM6, TPTE2, B4GALNT2, ANKRD13B, ZNF831, SLCO6A1, ASZ1, ARHGAP42, CWF19L2, PLEKHA7, CD300LF, AQP4-AS1, FGD5, ZNF827, RASGEF1B, SRFBP1, LINC01312, SLC2A12, SHOC1, DCLK2, KIF6, DAGLB,
EHBP1L1, SBF2-AS1, KSR2, HNF1A-AS1, RAB37, GPR149, GSTK1, MAST4, UBE2Q2P1, SERPINA2, PCNX3, TEX41, CASC15, MIR126, MIR155, MIR21, LINC02709, MIR3936HG, MIR499A, BCRP1, CCR2, LINC00881, FGD5-AS1, LINC02398, TARID,
BORCS7-ASMT, HIF1AP1, C5orf67, LINC01412, DDX59-AS1, LINC01950, ZFPM2-AS1, LINC02542, LINC02732, CERNA3

Score below 0.1, mostly text-mined (1307):
VPS51, F7, HIF1A, PLA2G15, ADRB1, ATM, CCR5, CYP2J2, F3, FCGR3A, IGF1, KDR, LRP6, ABCB1, PTX3, RARRES2, RBP4, USF1, XRCC1, MMRN1, POU2F3, ACSS2, ACCS, COPD, PGR-AS1,
APLNR, ALOX15, BCHE, FABP4, GATA2, GC, NR3C1, HMGB1, ITGA2B, LCN2, LEPR, MT-CO2, HPSE, CXCL16, MIR223, MTCO2P12, ADA, ANGPT2, APOA4, ABCC6, CAT, CBS, CYP11B2, DPP4, FOLH1,
GLP1R, GPX1, HSPA1A, FADS1, MUSK, NPY, PPARD, PPIA, PTH, RAPSN, S100A12, SHBG, SOD2, SREBF1, STAT3, PLA2G10, APLN, FGF21, FOXP3, ADIPOR1, UGT1A1, FLAD1, NLRP3, OR10A4, MIR145,
ACTB, ADH1C, ADRA2B, AHSG, AMPD1, BCL2, CA2, SLC25A20, CD40, CHI3L1, COX8A, CYP2B6, CYP2C9, CYP7A1, CYP17A1, NQO1, FABP2, FCGR3B, HGF, HLA-DRB1, HSPA1B, HSPD1, IL4, KNG1, LGALS2,
MTR, NPPA, PIK3CG, PON3, MAPK1, PSMA6, SCD, SELPLG, SLC5A2, TFPI, THBS1, TNFRSF1A, TNFRSF1B, TNNI3, VCAM1, YWHAZ, LRP8, ABCG1, NAMPT, PPARGC1A, ADAMTS13, NPC1L1, JPH3, ACE2, PSRC1,
IL33, PLB1, C20orf181, ADD1, ADRB3, AGTR2, APOA2, AR, ARSA, AVP, CASP1, CD34, CPB2, CYP2C8, CYP4A11, CYP19A1, F8, F12, F13A1, FLNA, FSHMD1A, GCG, GSTM2, GSTP1, HSD11B1,
TNC, IFNA1, IFNA13, IL16, LCAT, SH2D1A, MIF, NR3C2, MTTP, MTRR, PIK3CA, PIK3CB, PIK3CD, PPBP, PTEN, CX3CL1, SELL, SPP1, STAT1, SULT1E1, TCP1, THBS2, TNFSF4, UCP1, UCP2,
VIP, BRAP, KALRN, SLC33A1, FADS2, NR1H3, KIF2C, SMUG1, GP6, TM6SF2, HPSE2, DCLRE1C, VKORC1, FTO, FSD1, ADIPOR2, FSD1L, C1QTNF9, NANOS3, ENHO, MIR130A, MIR31, KIF28P, LOC102724560, ACHE,
ACP1, ACTA2, ADM, ANGPT1, ANPEP, APOC1, ASGR1, CCND1, BGLAP, C3, CD28, CD86, CDH2, CCR7, CNR1, CR1, CYP3A4, DBP, EBF1, ECE1, EGR1, ELANE, EPHX2, ERCC2, F2R,
F10, FABP3, FCGR2A, FGFR4, GCKR, GP1BA, HSPA2, CCN1, IL2, IL15, CXCL10, INS, RPSA, LGALS3BP, LMNA, MBL2, MEFV, MGP, MMP7, MMP12, NFE2L2, NOS1, NOS2, OGG1, P2RY1,
SERPINB2, PDE4D, SERPINF1, PLAT, PLTP, PTGS1, PTPRC, S100A8, S100A9, CXCL5, SI, SREBF2, THAS, THBS4, THPO, TLR2, TMSB4X, VEGFC, CXCR4, CYP4F2, TNFRSF6B, PROM1, MGAM, SELENBP1, F2RL3,
NTN1, ABCG2, NOS1AP, TNFSF15, AKR1A1, KLF2, UTS2, POC1A, GREM1, IL37, C5AR2, GPR162, MLXIPL, ISYNA1, CCHCR1, RNLS, ANGPTL8, BTNL2, SLC2A9, STARD7, HAMP, EHMT1, ARID5B, BUD13, IL34,
BTBD8, PEAR1, MIR142, MIR17, HLP, ACACA, ACAT2, ACR, ACTG1, ADAM10, PLIN2, ADH1B, PARP1, ADRA2A, AHR, ALCAM, ANXA2, ANXA5, APOD, FAS, ARG1, STS, ZFHX3, BAX, BCL2A1,
BHMT, BMP2, BRCA1, BSG, C3AR1, C5AR1, CASQ2, CASR, CAV1, CD59, CD68, CES1, CHGA, CLU, CPOX, CSF3, CTLA4, CTSS, CYP2E1, CYP3A5, DLD, EGFR, EGR3, ELAVL2, MARK2,
ETS1, F11, FBN2, FOXM1, GABPA, GALNT3, GATA4, GGT1, GCLC, GPT, HLA-DQB1, HSPA5, HSPB1, IGFBP3, IL1R1, IL5, IL9, CXCR2, INSR, IRF6, ITGA2, ITGB2, JAK2, LAD1, LAG3,
LAMP2, LGALS3, LTA4H, LUM, MAX, MC4R, MCL1, MIP, MMP8, MMP13, MT-CO1, MVK, NCAM1, NCF2, NFKBIA, NGF, NNMT, NPR3, NUCB2, OPA1, OXCT1, ENPP1, PF4, PLA2G5, SRGN,
PTPRA, RENBP, RFX1, ROS1, S100A1, S100B, SAA1, CCL11, CCL19, CCL21, SFRP4, SHC1, SLC6A4, SLC25A1, SNRNP70, SOAT1, SOD1, SPARC, ST2, SUV39H1, ADAM17, TBX5, TGFBR2, TGM2, TLR1,
TNFAIP3, TNNT1, UMOD, VIM, VTN, XRCC3, CNBP, SOAT2, APOL1, MADD, TNFSF11, SOCS1, TNFSF14, NR1I2, ARHGEF7, SOCS3, LDB2, KLF4, VAMP3, PPIG, COX5A, TBPL1, BCAR1, CLOCK, PCLAF,
BMS1, MVP, KCNE2, SLCO1B1, SLC27A4, COG2, MON2, TBC1D9, CAMTA1, ANGPTL2, MMD, PADI4, DDAH1, GCA, PART1, SOSTDC1, PTPN22, PLA2G2D, SETD2, SAMD12, ASCC1, INSIG2, HSPA14, IL17D, HDL3,
CDKAL1, MEPE, TRIB3, GAS5, NOD2, GMCL1, GMCL2, AIDA, C12orf43, AGXT2, UBE2Z, SLC52A2, DHX40, SP6, PNPLA3, COL18A1, MAP1LC3A, NEXN, MYOCD, MUC16, C1QTNF1, C1QTNF3, TADA1, TMEM170A, KLF14,
PWAR1, IL23R, IL27, GPIHBP1, BRINP3, C1QL3, MIRLET7C, MIR122, MIR143, MIR149, MIR19B1, MIR206, MIR210, MIR222, MIR23A, MIR33A, MIR34A, MIR93, MIR378A, MIR423, MIR451A, MIR486-1, GGTLC5P, GGTLC3, GGT2P,
GGTLC4P, ZGLP1, HOTTIP, TP53COR1, H3P10, H3P40, SERPINA3, ABL2, ACACB, ACADS, ACAT1, ACP5, ADAM8, ADAR, ADORA2A, ADORA3, AP2A2, AKT1, AKT2, ALDH1B1, ALOX15B, ALPL, AMFR, AMH, ANXA1,
AOC2, APC, APEX1, APOC4, FASLG, AQP5, ARHGAP4, ARRB2, SERPINC1, RERE, ATP4B, ATR, B2M, BCL3, BDKRB1, BDKRB2, BID, BLVRA, BMP4, BMP7, BMPR1A, BMPR2, BRAF, BRCA2, KLF5,
SERPING1, CACNA1C, CALCA, CALCR, CALM1, CALM2, CALM3, CALR, CAMP, CAPG, CAPN3, CASP3, CASP8, CAV2, CD1A, CD19, CD80, CD44, CD69, CDH3, CDH4, CECR, CEL, CHIT1, CHRNA3,
CKMT2, CMA1, ACKR2, COL1A2, COL3A1, COMP, COMT, CORT, MAP3K8, COX10, CP, CPA3, CPE, CPN2, CPS1, CPT1A, CRH, CRK, CRYZ, MAPK14, CSF1, CSF1R, CSF2, CTH, CTRB1,
CTRL, CTSB, CTSG, CTSK, CYBB, CYP2C18, CYP2D6, CYP27A1, DDIT3, DEFA1, DEFA3, CFD, DFFA, DHCR7, DIO1, DIO2, DMPK, DNTT, HBEGF, TOR1A, LPAR1, EDNRA, EFNA5, EGF, MEGF8,
ENG, EPRS1, ERCC1, ERCC5, EXTL3, EZH2, F9, FAAH, FCGR1A, FCGR1BP, FCGR2B, FCN1, FEN1, FER, FGF2, FGG, FOXO1, FOXO3, FLOT2, FOS, MTOR, FUS, FUT3, G6PD, B4GALNT1,
GAPDH, GAS6, GCH1, GDF2, GDF10, GFAP, GHSR, CBLIF, GCLM, GLI3, GLS, GLUL, GOLGA4, CXCR3, GPER1, GRK4, GPX3, GRIK4, CXCL1, GSK3B, GSTA1, GZMB, HABP2, HBG2, HDAC1,
HDLBP, NRG1, HHEX, HLA-C, HLA-E, HLA-F, HLA-G, HMGB2, HMGA1, HPR, HRH1, HRG, HSPA8, HSPB2, HSPG2, IARS1, IRF8, IFN1@, IFNB1, IFNGR2, IGF2, IGFBP1, IGFBP4, IGFBP7, IL6ST,
IL7, IL7R, CXCR1, IL12B, IL13, IL15RA, TNFRSF9, ILK, IDO1, INSIG1, INSRR, IRF1, IRF2, IRF3, IRF5, ITGAM, IVL, JUP, KCNMA1, KCNQ1, KLK1, KRT5, KRT8, LBP, LCK,
LCT, FADS3, LMAN1, LSAMP, LTBP1, LTC4S, SMAD1, SMAD2, MAG, MAP1B, MAS1, CD46, MDM4, MET, MFGE8, CXCL9, ATXN3, MSH2, MSR1, MSRA, MST1, MT2A, MTAP, MT-CYB, MYO1F,
MTNR1A, NR4A2, MVD, MYB, MYBPC3, MYD88, NAGLU, NBL1, NUCLEOLIN, NDUFAB1, NEU1, NHS, NOTCH1, NPPC, NPR1, NPR2, NT5E, NTF3, NTRK2, OGDH, OGN, OPRM1, ORM2, OTC, PCSK6,
PAFAH2, PRKN, PCSK1, CDK18, PDE3B, PDGFA, PDGFRA, SLC26A4, PEPD, PF4V1, PGF, SERPINE2, PIK3C2A, PITX2, PKD1, PKP2, PLA2G4A, PLAU, PLXNA2, PMAIP1, POMC, POR, PPIC, PPP4C, PPP3R1,
PRKAA1, PRKAB1, PRKAB2, PRKCD, PRKCH, MAPK3, MAPK8, MAP2K2, PRKX, PRKY, PROC, WNK3, LGMN, PYY, PSMD4, PSMD7, PSMD9, PTAFR, PTGER2, PTPN1, PTPN11, PTPRD, NECTIN2, RAD51B, RASGRF2,
RLN1, RPA1, RPN1, RPS3A, RRAD, RRM1, RYR2, RYR3, S100A7, SCN5A, CCL4, CCL13, CCL17, CCL18, CXCL6, CXCL11, SEMA3F, SELENOP, SFRP5, SRSF1, SRSF2, SFTPD, ITSN1, ST6GAL1, SIPA1,
SKIL, SLC2A1, SLC2A4, SLC12A3, SLC19A1, SMPD1, SIGLEC1, SOD3, SPG7, SPOCK1, SRC, SRF, SRY, TRIM21, SST, STK11, SYK, TADA2A, TBXA2R, TCN2, TERC, TERF1, TERF2, TFAP2B, TFF1,
TFR2, TGFBI, THRA, TIAM1, TIMP1, TIMP2, TIMP4, TLL1, TLR3, TM7SF2, TNFAIP6, TNNT2, CRISP2, TRAF5, TRPC3, TRPS1, TTR, TNFRSF4, TYMS, UBC, UCP3, COL14A1, VLDLR, BEST1, WNT3,
WNT5A, ZAP70, ZNF208, ZNF217, BSND, IL1R2, SCG2, ST8SIA4, AIMP2, GHS, MIA, KDM5D, USP9Y, RGS5, MMP23B, TP63, RTCA, AOC3, NUMB, IRS2, VAMP8, BECN1, GALNT4, S1PR4, TNFSF13,
TNFSF10, TNFRSF11A, CREG1, IL18R1, CES2, CCN4, CPNE3, AP1S2, MBD2, WASF1, HSPB3, TRPA1, FCGR2C, RGN, IL33R, ARHGEF2, XPR1, IL32, CD163, GLP2R, TGFBRAP1, GRAP2, ENTREP1, HAND2, ATG5,
ROCK2, ADAMTS4, ADAMTS1, GAL3ST1, CHD1L, PRORP, EIF4A3, ELMO1, MFN2, MAFB, FGF19, CCS, CASP8AP2, ABCB6, PQBP1, G3BP1, EBI3, HNRNPA3P1, ATP6AP2, LPCAT3, WASF2, SORBS3, MPHOSPH6, CALCRL, MPZL2,
RABEPK, RAMP2, RAMP3, LANCL1, TNIP1, IRAG1, NOD1, CPQ, SPAG11B, PRMT5, FST, CAP1, ANP32B, SLC35A1, MRPL28, AHSA1, ERLIN1, TXNIP, POSTN, CXCR6, EBP, NES, ZMYND11, ARPP21, MTHFD2,
HSPH1, TUBGCP2, NPFFR2, FASTK, SUB1, EBNA1BP2, KCNQ1OT1, IL24, RIPK3, ABHD2, ESM1, ADAMTS5, HNRNPUL1, BTN2A1, CAPN10, FSTL1, SLC2A6, ATXN2L, RNF13, TFEC, VASH1, SACM1L, CD93, ATF6, KDM1A,
MPRIP, GPD1L, ABRAXAS2, DICER1, SIRT5, SIRT4, SIRT3, BRD4, ARL2BP, IL17RA, ARIH1, RNF19A, SH2B1, APPL1, POLDIP2, TES, SLC17A5, FETUB, B3GAT1, DKK3, CIDEB, PDCD4, APEX2, HTRA2, IGHD1-7,
REM1, KLF15, NXT1, MYLIP, CD274, SENP1, EHD3, DUOX2, NOX4, IL22, F11R, SOST, CPA4, CLEC1B, UBAP1, TLR7, TLR8, VTA1, SIRT6, IL23A, CES1P1, GHRL, RTEL1, INPP5K, ADA2,
DUOX1, SLCO1C1, TREM1, ADAMTSL4, DYM, CASZ1, ELOVL2, TMEM132A, MTARC2, TUG1, MARCHF1, AGGF1, NADSYN1, APPL2, RCBTB1, OGFOD1, QRSL1, FBXW7, MEG3, YOD1, CAMK2N1, PARL, ITLN1, KDM3A, SELENOS,
MYDGF, PRDM10, ACKR3, PNPLA2, KMT5AP1, RTN4, AICDA, RHOJ, PLEKHG5, NLN, KIDINS220, XPO5, COG6, ARHGAP31, CFAP97, RNF213, SUGP1, ZNF410, BACH2, CPAT1, HEATR6, CRLF2, NFKBIZ, NDST4, WNK1,
METRN, NOX5, FAT4, ZNF606, ADAM33, RNF39, SETD7, ST6GALNAC5, APH1B, MFRP, SESN2, CRISPLD1, ZNF484, ESYT3, KCTD10, FLYWCH1, KIF2B, SPZ1, CNDP1, ATAD1, SNHG7, DOCK7, TSLP, WNT3A, MACIR,
MCFD2, TBL1Y, NLRP12, GGTLC1, INTS4, OPN4, IL17F, TMEM54, C1QTNF5, TNFRSF13C, LRRC3B, NUS1, CMTM5, LRG1, CYP2R1, EARS2, DOCK11, CACUL1, SERPINA12, NRG4, SIX5, PTPRVP, ERFE, SLC7A13, SPAAR,
C16orf82, THAP5, ASXL1, MLKL, ZBTB7C, PRSS55, JMJD1C, SPESP1, HCG27, SCML4, UTS2B, IFNL3, LINC00841, METRNL, TREML4, XKR6, SCAI, IFNE, HCAR2, ARMH1, ABCB5, GOLGA6A, MCIDAS, LCE1A, IRF2BP2,
CA13, MALAT1, SUMO4, C1QTNF12, DICER1-AS1, MIRLET7I, MIR130B, MIR144, MIR150, MIR18A, MIR182, MIR183, MIR190A, MIR192, MIR195, MIR197, MIR19A, MIR20A, MIR200B, MIR204, MIR208A, MIR214, MIR215, MIR216A, MIR22,
MIR221, MIR224, MIR25, MIR30C1, MIR30C2, MIR32, MIR34B, MDD1, MIAT, MIR340, MIR367, MIR361, MIR382, MIR429, MIR181D, MIR502, MIR503, MIR484, MIR455, WFDC21P, PRB2, SPAG11A, NCF1C, MIR545, MIR574,
MIR585, MIR624, HULC, AKR1B1P3, MIR939, KLLN, MIR1257, MIR4306, MIR3201, MIR4271, MIR2355, LINC01672, LINC00968, MICOS10-NBL1, MIR4513, MIR4516, HIF1A-AS2, MIR5187, FALEC, COX10-DT, BANCR, IFNG-AS1, MIR6090, LOC102724197, APOA1-AS,
PERCC1, SKAP1-AS2, CST12P, RN7SL263P, LINC02605, H3P9, H3P28
